microRNA set: NONHSAG055098
Species: Homo sapiens
Database: miEAA, NPInter mature

microRNAs (15):
- hsa-miR-130a-3p
- hsa-miR-185-3p
- hsa-miR-23a-3p
- hsa-miR-23b-3p
- hsa-miR-23c
- hsa-miR-29b-2-5p
- hsa-miR-340-5p
- hsa-miR-370-3p
- hsa-miR-374a-3p
- hsa-miR-410-3p
- hsa-miR-4306
- hsa-miR-454-3p
- hsa-miR-4644
- hsa-miR-488-3p
- hsa-miR-6893-3p
